U2AF complex (GO:0089701)
Homo sapiens, miEAA, GO Annotations indirect mature

microRNAs (142):
hsa-miR-5001-5p, hsa-miR-4258, hsa-miR-3144-5p, hsa-miR-548au-3p, hsa-miR-495-3p, hsa-miR-3065-5p, hsa-miR-4437, hsa-miR-324-3p, hsa-miR-6758-5p, hsa-miR-6089, hsa-miR-6762-5p, hsa-miR-185-3p, hsa-miR-4763-3p, hsa-miR-4486, hsa-miR-3184-5p, hsa-miR-185-5p, hsa-miR-4505, hsa-miR-1207-5p, hsa-miR-196a-5p, hsa-miR-92b-3p, hsa-miR-34a-5p, hsa-miR-6856-5p, hsa-miR-588, hsa-miR-6124, hsa-miR-4498,
hsa-miR-4435, hsa-miR-423-5p, hsa-miR-548h-3p, hsa-miR-6722-3p, hsa-miR-1226-5p, hsa-miR-1252-5p, hsa-miR-548ao-5p, hsa-miR-6741-5p, hsa-miR-29a-5p, hsa-miR-6771-3p, hsa-miR-4683, hsa-miR-8485, hsa-miR-3133, hsa-miR-4492, hsa-miR-1184, hsa-miR-548s, hsa-miR-6845-3p, hsa-miR-603, hsa-miR-4701-3p, hsa-miR-6715b-3p, hsa-miR-762, hsa-miR-6845-5p, hsa-miR-329-3p, hsa-miR-3163, hsa-miR-4751,
hsa-miR-935, hsa-miR-362-3p, hsa-miR-4743-5p, hsa-miR-542-5p, hsa-miR-1909-3p, hsa-miR-1287-3p, hsa-miR-4688, hsa-miR-21-3p, hsa-miR-3606-3p, hsa-miR-8063, hsa-miR-1205, hsa-miR-4698, hsa-miR-3166, hsa-miR-486-3p, hsa-miR-548ax, hsa-miR-5195-5p, hsa-miR-34c-5p, hsa-miR-320a-3p, hsa-miR-651-3p, hsa-miR-6800-3p, hsa-miR-6721-5p, hsa-miR-210-3p, hsa-miR-4710, hsa-miR-3919, hsa-miR-1262,
hsa-miR-6085, hsa-miR-513a-3p, hsa-miR-548z, hsa-miR-4508, hsa-miR-6888-5p, hsa-miR-6736-5p, hsa-miR-3158-5p, hsa-miR-4442, hsa-miR-5787, hsa-miR-4784, hsa-miR-6813-5p, hsa-miR-1270, hsa-miR-3529-3p, hsa-miR-3185, hsa-miR-183-5p, hsa-miR-489-3p, hsa-miR-4259, hsa-miR-577, hsa-miR-186-5p, hsa-miR-6129, hsa-miR-92a-3p, hsa-miR-6859-3p, hsa-miR-3187-3p, hsa-miR-615-3p, hsa-miR-6715a-3p,
hsa-miR-4802-3p, hsa-miR-221-3p, hsa-miR-5688, hsa-miR-548bb-3p, hsa-miR-543, hsa-miR-671-5p, hsa-miR-17-3p, hsa-miR-620, hsa-miR-802, hsa-miR-3941, hsa-miR-371a-5p, hsa-miR-3064-3p, hsa-miR-4283, hsa-miR-6781-5p, hsa-miR-513c-3p, hsa-miR-122b-3p, hsa-miR-7-1-3p, hsa-miR-3150b-3p, hsa-miR-7-2-3p, hsa-miR-4306, hsa-miR-4644, hsa-miR-449a, hsa-miR-4529-5p, hsa-miR-4428, hsa-miR-1976,
hsa-miR-6738-3p, hsa-miR-455-3p, hsa-miR-544a, hsa-miR-548as-3p, hsa-miR-6743-5p, hsa-miR-8074, hsa-miR-539-5p, hsa-miR-571, hsa-miR-4689, hsa-miR-4701-5p, hsa-miR-4721, hsa-miR-548d-3p, hsa-miR-3178, hsa-miR-548ac, hsa-miR-449b-5p, hsa-miR-4294, hsa-miR-6858-5p
